Transmembrane BAX inhibitor motif containing (TMBIM)
Homo sapiens, HGNC gene groups

References: PMID:25764978.

Identifier: HGNC group 1215

Members (7):
- GHITM (growth hormone inducible transmembrane protein)
- TMBIM1 (transmembrane BAX inhibitor motif containing 1)
- GRINA (glutamate ionotropic receptor NMDA type subunit associated protein 1)
- TMBIM6 (transmembrane BAX inhibitor motif containing 6)
- TMBIM4 (transmembrane BAX inhibitor motif containing 4)
- FAIM2 (Fas apoptotic inhibitory molecule 2)
- TMBIM7P (transmembrane BAX inhibitor motif containing 7, pseudogene)
